Organism: Homo sapiens
Source: Enrichr library GeneSigDB
Set type: gene signatures transcribed from tables of published papers
Resource: https://pubmed.ncbi.nlm.nih.gov/22110038/

Genes (11):
ADA, COX7B, RPL8, MDH2, SRI, GM239, ARG2, CELA1, ACP6, SPNB2, RHOU

Gene list: 12831403-Table1
Study: PMID:12831403
